Organism: Homo sapiens
Source: Harmonizome dataset GO Biological Process Annotations 2015
Set type: biological process

Genes (436):
ACTR3, ALDOA, AMIGO1, ANAPC2, ANXA7, AP1AR, APOA1, APOE, ARAP1, ARAP3, ARC, ARHGAP15, ARHGAP35, ARHGAP4, ARHGDIA, ARHGEF1, ARHGEF18, ARHGEF7, ARPC2, ATG3, ATG5, ATP10A, AXIN2, BAIAP2, BAMBI,
BARHL2, BBS4, BCL9L, BDNF, BMP2, BMP5, BMPR2, BRAF, BRWD1, BRWD3, C15orf62, C1QBP, CACNA1A, CALR, CAMK2B, CAMSAP1, CAPRIN1, CAPRIN2, CAPZB, CARMIL1, CCL11, CCL13, CCL2, CCL24, CCL3,
CCL7, CDC42, CDC42EP1, CDC42EP2, CDC42EP3, CDC42EP4, CDC42EP5, CDC42SE1, CDC42SE2, CDC7, CDH4, CDK5, CDK5R1, CDKL3, CDKL5, CFAP410, CFDP1, CFL1, CFL2, CHN1, CHRNA3, CHRNB2, CIB1, CIT, CITED1,
CNTN2, COCH, COL1A1, CORO1A, CORO1B, CRB2, CSF1R, CSNK1A1, CSNK1A1L, CSNK1D, CSNK1G1, CSNK1G2, CSNK1G3, CTNNB1, CTTN, CUL7, CUX1, CUX2, CXCL12, CYFIP1, CYLD, DAB1, DAB2, DAB2IP, DACT3,
DAPK3, DCC, DIAPH1, DIXDC1, DLC1, DMTN, DNM2, DRAXIN, DSCAM, EFNA1, ELL3, EPB41L3, EPB41L5, EPB42, EPHA3, EPHA4, EPHB2, EPHB3, EPS8, ERMN, EVI5, EVI5L, EZH2, EZR, F2,
FBLIM1, FBXW8, FERMT2, FES, FGA, FGB, FGD1, FGD2, FGD3, FGD4, FGD5, FGD6, FGF13, FGG, FGR, FITM2, FLNA, FMNL1, FMNL2, FMNL3, FN1, FOXA1, FOXA2, FUZ, FYN,
GAS2, GAS7, GCNT2, GDI1, GDNF, GLIPR2, GNA12, GNA13, GOLGA4, GORASP1, GPRASP3, GREM1, GRIN1, GSK3B, HAP1, HCK, HEXB, HPN, ICAM1, IFNG, IFT140, IFT20, IFT88, IL1RAPL1, IL6,
ILK, ISLR2, IST1, ITGA7, ITGB1BP1, ITGB2, ITPKA, KANK1, KDR, KEL, KIF13B, KIT, KNDC1, LARP4, LDLRAD4, LEF1, LIF, LIMD1, LIMK1, LIMS1, LINGO1, LMTK1, LPAR3, LRP4, LRP8,
LRRC4C, LRRK2, LST1, LZTS1, MACF1, MAD2L2, MAG, MAP1B, MAPK9, MAPT, MARK2, MBP, MEGF8, MELTF, METRN, MGLL, MKLN1, MT3, MYADM, MYH10, MYH14, MYH9, MYL12A, MYL12B, MYO10,
MYOC, NDEL1, NEDD4, NEFL, NEFM, NET1, NEUROG3, NGEF, NGF, NGFR, NKX2-1, NKX6-1, NLGN3, NOTCH1, NR2E1, NRCAM, NRP1, NSMF, NTN1, NTRK2, NTRK3, NUMBL, OBSL1, ODAD3, OLFM1,
OLFM4, OMG, OVOL2, PAFAH1B1, PAK3, PALM, PALM2AKAP2, PALMD, PARVA, PARVB, PAX2, PAX8, PBLD, PDLIM5, PDPN, PDZD8, PHIP, PLXNA3, PLXNA4, PLXNB1, PLXNB2, POFUT2, POPDC1, POU3F2, PPP2CA,
PQBP1, PREX1, PRPF40A, PSEN1, PTEN, PTK2, PTK2B, PTPRD, PTPRO, PXN, RAB11A, RABGAP1, RAC1, RAC3, RAP2A, RAPGEF2, RASA1, RCC2, RELN, RET, RGCC, RHOA, RHOJ, RHOQ, RHOU,
RND2, RNF6, ROBO1, ROBO2, RREB1, RTN4, RTN4R, RUFY3, S100A10, S100A13, S100B, SARM1, SDC2, SDHAF2, SEMA3A, SEMA3E, SEMA3F, SEMA4A, SEMA4D, SEMA4F, SEMA5A, SEMA7A, SEPTIN7, SERPINB3, SFRP1,
SFRP2, SGSM3, SH3D19, SH3KBP1, SHANK3, SHOX2, SHROOM3, SIPA1L1, SKIL, SLC26A5, SLIT1, SLIT2, SMAD1, SMAD2, SMAD3, SMAD4, SMAD7, SNAI1, SPARC, SPART, SPP1, SPTA1, SRCIN1, SRF, SS18L1,
SSH1, SSH2, SSH3, STAT1, STK11, STK25, STRAP, STRIP1, STRIP2, SYNE3, SYNGAP1, TACSTD2, TAOK2, TBC1D1, TBC1D10A, TBC1D10B, TBC1D10C, TBC1D13, TBC1D14, TBC1D15, TBC1D16, TBC1D17, TBC1D19, TBC1D2, TBC1D20,
TBC1D21, TBC1D22A, TBC1D22B, TBC1D24, TBC1D2B, TBC1D30, TBC1D5, TBC1D7, TBC1D8, TBC1D9B, TBCCD1, TBX5, TGFB1, TGFB1I1, TGFB2, TGFB3, TGFBR1, TGFBR3, THY1, TIAM1, TLX2, TNFRSF12A, TNIK, TNR, TRIOBP,
TRPV2, TTBK1, TTBK2, TTC3, TTL, TWF2, TWIST1, ULK1, ULK2, USP6NL, VASN, VDAC3, VEGFA, VIL1, VRK1, VRK2, VRK3, WASF3, WASHC2C, WDPCP, WDR36, WNT3, WNT3A, WNT5A, WNT7A,
WNT9B, WTIP, WWTR1, XK, YWHAH, ZMYM3, ZMYM4, ZMYM6, ZNF135, ZNF703, ZRANB1

Gene set: regulation of cell morphogenesis
Any process that modulates the frequency, rate or extent of cell morphogenesis. Cell morphogenesis is the developmental process in which the shape of a cell is generated and organized. (Gene Ontology, GO_0022604)
Link: http://amigo.geneontology.org/amigo/term/GO:0022604
